GO term: tricellular tight junction assembly
Species: Homo sapiens
Database: Gene Ontology annotations
Description: The aggregation, arrangement and bonding together of a set of components to form a tricellular tight junction.
Identifier: GO:1904274
Synonyms: tricellular tight junction formation
Parent terms: is a tight junction assembly
Aspect: biological process
Evidence codes: IBA biological aspect of ancestor; IEA electronic annotation; ISS sequence or structural similarity

Genes annotated directly (2):
- LSR (lipolysis stimulated lipoprotein receptor): involved in, ISS; IBA
- ILDR1 (immunoglobulin like domain containing receptor 1): involved in, ISS; IEA
